Pseudoxanthoma Elasticum
Homo sapiens, Enrichr library DisGeNET

Set type: genes associated with a disease
Resource: https://www.disgenet.org

Genes (36):
AGT LOX SELL GGCX MYH11 ICAM1 ABCG2 PKD1 ABCA12 XYLT2 XYLT1 SPP1 VKORC1 APRT NT5E AHSG LOC105369239 MMP12 SELP MGP ENPP1 ABCC6 S100A12 GLA ELANE
MMP2 MMP9 SELE ELN ABCB6 ABCC1 ABCA4 EDN1 VWF VEGFA ABCA3
